retinitis pigmentosa 41
Homo sapiens, Rat Genome Database disease ontology annotations

A retinitis pigmentosa that has material basis in mutation in the PROM1 gene on chromosome 4p15.

Identifier: DOID:0110376
Synonyms: Retinal Degeneration, Autosomal Recessive, Prominin-Related; RP41
Parent terms: is a autosomal recessive disease; is a retinitis pigmentosa
Evidence codes: EXP inferred from experiment; IAGP association of genotype and phenotype; ISS sequence or structural similarity

Genes annotated directly (1):
- PROM1 (prominin 1): EXP from CTD; IAGP from ClinVar; IAGP from OMIM; 4 more
